Organism: Danio rerio
Source: Alliance of Genome Resources disease annotations
Evidence codes: IEA electronic annotation

Associated genes (2):
- arl3a (ARF like GTPase 3a): implicated via orthology, IEA based on ARL3 (Hsa)
- arl3b (ARF like GTPase 3b): implicated via orthology, IEA based on ARL3 (Hsa)

Disease: retinitis pigmentosa 83
A retinitis pigmentosa characterized by onset of night blindness in the first decade of life, decreased central vision in the second decade of life, and retinal degeneration that has material basis in heterozygous mutation in ARL3 on chromosome 10q24.32.
Identifier: DOID:0112140
Synonyms: RP83
Parent terms: is a autosomal dominant disease; is a retinitis pigmentosa
